Disease: Noonan Syndrome 14
Species: Rattus norvegicus
Database: Rat Genome Database disease ontology annotations
Description: A recessive developmental disorder within the RASopathy clinical spectrum. Caused by homozygous mutation in the SPRED2 gene on chromosome 2p14.
Identifier: DOID:9001824
Synonyms: NS14
Parent terms: is a Noonan syndrome
Evidence codes: ISO sequence orthology

Genes annotated directly (1):
- Spred2 (sprouty-related, EVH1 domain containing 2): ISO from OMIM; ISO from ClinVar PMID:25741868
